Transcription factor: RBAK (RB associated KRAB zinc finger)
Species: Homo sapiens
Database: ChEA3 tissue library, prostate
Content: genes co-expressed with the factor in samples of this tissue

Co-expressed genes (300):
ZNF12, RLIM, ZNF510, RBM12B, ZNF449, PLEKHA8, REST, PGGT1B, PRP4K, ZNF41, ARID2, NUFIP2, DNAJC13, CHIC1, RBM27, ZNF451, CLOCK, SNX13, ZHX1, VCPIP1, SMARCAD1, ZFP62, ZNF148, ZNF782, MOB1B,
ANKRD17, MTX3, ZNF17, PCM1, ZNF721, ATRX, LCORL, FKTN, NAA25, TRIP11, SMC5, SMCHD1, ZNF107, LATS1, ANKIB1, PANK3, DCUN1D1, ASXL2, UBXN7, CTDSPL2, RANBP2, AKAP11, DNAJB14, SCAF8, ERCC6,
ZNF441, ZNF252P, SOCS4, RBM12, ERCC6L2, FNIP1, WASHC4, UBXN2B, BRWD1, CDC40, ZNF507, ZKSCAN8, USP37, CPSF6, CHD1, ZNF800, PTAR1, BRCC3, CEP192, MATR3, RIF1, USP15, CRYBG3, ZFYVE16, AKAP9,
GXYLT1, ARFGEF1, AVL9, TRPM7, SETX, ZBTB11, DIAPH2, EMSY, PIK3C2A, BRAF, APC, ZNF81, USF3, ZNF197, FMR1, PAXBP1, HELZ, ZNF134, KIDINS220, ZNF678, DLG1, ZNF484, BICRAL, KAT6A, NBN,
RAPGEF6, ZNF398, ZBTB1, SPICE1, PPP6R3, SCAF11, MIS18BP1, TXLNG, ZNF189, ZNF616, ZNF260, ZNF551, CAPN7, FRS2, TLK2, AHCTF1, ZNF254, ZNF808, SLAIN2, SMAD5, RABEP1, USP45, BLTP3B, UBN2, PPP4R3B,
SECISBP2L, PURB, NSD1, EPM2AIP1, ZNF480, RALGAPB, ALMS1, TRAPPC6B, CUL4B, MKLN1, CHM, CCDC14, RBM41, ZNF780B, LMBR1, ZNF33A, AFF4, ZNF654, U2SURP, THOC1, NFXL1, INTS8, ZNF112, USP34, HCFC2,
KIAA0586, ZDBF2, MRE11, C2CD5, MBTD1, RELCH, AQR, PHF14, PHC3, GIGYF2, ZNF227, CEP295, RPGRIP1L, NPAT, ALG10B, PHF3, YTHDC2, DENND11, RFX7, ETAA1, TOMM70, ZSCAN23, MAP3K2, PRR14L, HNRNPH1,
HDAC8, DDX3X, EEA1, CUL5, MIB1, PPP1R9A, ZDHHC21, SYNJ1, ZC2HC1A, APPL1, ASAP2, ZNF92, ACAP2, SBNO1, JMY, ATP11B, PHF20L1, SAMD8, NEK4, TMEM170B, ZNF33B, RPS6KB1, MGA, ZNF91, CD2AP,
GOLGB1, ZFX, USP47, XRN1, BRWD3, PREPL, CNOT2, SS18, PDS5A, CEP97, ZNF717, MED1, TTC3, BDP1, DOP1A, MED13, CNOT4, ZNF749, SLX4IP, LUC7L2, SENP6, CPEB4, SUZ12, FAM13B, FRYL,
ZNF518B, ZNF138, SEC24B, ZGRF1, CDC42BPA, DMTF1, SETD2, GREB1L, DYRK1A, SENP5, HNRNPU, USP9X, DIP2B, DCUN1D4, LNPK, ZNF256, ICE1, GTF3C3, DYNC2H1, WDFY1, UBR5, FAM76B, MED23, INTS2, PRKCI,
TTC14, ZNF146, LMBRD2, TBCEL, DENND4C, ETNK1, UBR3, RAB22A, MIER3, TASOR, ZNF407, LARP4, RB1CC1, PUS7L, DDX6, METTL14, KIAA0753, LNPEP, PAPOLA, BMP2K, UBR1, ZNF253, ZNF141, ASCC3, RAB21,
ZNF182, BIRC6, ATR, ZNG1A, BLTP1, FBXL4, KTN1, ERBIN, CENPC, PPIP5K2, ZZZ3, ZNF708, POLK, VEZT, ORC2, GABPA, BPTF, PALS2, PEX1, KLHL15, CSNK1A1, ZNF28, HNRNPA2B1, ZNF680, ZNF776
